# I cell disease

Organism: Homo sapiens
Source: Enrichr library Rare Diseases GeneRIF ARCHS4 Predictions
Set type: genes associated with a disease
Resource: https://www.ncbi.nlm.nih.gov/gene/about-generif

Genes (200):
FOLR2, PLXND1, VAC14, GNS, PACSIN2, CREG1, NUCB1, SQSTM1, GPR137B, ZDHHC5, HEXB, AMPD3, NFE2L2, RAB20, CD14, FLVCR2, OGFR, SUSD6, ARHGEF10L, PFKFB3, IL13RA1, CYP27A1, NFKB1, CHMP4B, LACTB,
PTPN1, MAFB, UNC93B1, RP11-295K3.1, RNASE1, TMBIM6, TPP1, SNX9, SLAMF7, IFI30, PPARD, SCPEP1, SIRPA, CDKN2B, C1QA, ICAM1, CCRL2, PILRA, SPHK1, LILRB5, B4GALT1, CLDN23, TPCN1, KMO, SRC,
NEURL3, SDC4, NOMO2, PSAP, SELENOP, MAN2B1, MMP19, DUSP5, RAB5C, GAK, ACP2, PKD2L1, TMEM63B, RELB, CCL2, SIGLEC1, HNMT, PLEKHM2, CD68, FURIN, CCR5, ANO6, CAPG, IRAK2, EMILIN2,
NFKB2, NAGLU, CYFIP1, CD63, MOB3C, ENG, OSGIN1, ZC3H12A, IL1RN, TRIP10, TPD52L2, C1QC, TOM1, CTSD, EHD1, TREM2, CXCL3, TNIP1, CEBPB, FAM20C, SLC43A2, TMBIM1, MMP9, MFSD1, ANXA5,
GAA, NINJ1, EHD4, CTSH, GBA1, PLEKHO2, P4HB, RASL11A, C2, GM2A, NPL, NECTIN2, PI4K2A, MSC, ANPEP, CXCL16, ARHGAP31, USP12, ATP13A3, ACP5, SDF4, LGMN, HEXA, METRNL, HS1BP3,
CD274, ARHGEF11, ABHD12, VSIG4, SPSB1, HNF4A, RAB7B, GPR84, APLP2, PLA2G7, NR1H3, LAMP1, MMP14, HMOX1, CTSZ, LHFPL2, ADORA2A, CTSB, BCAP31, CD163, DRAM1, RRBP1, S100A11, TICAM1, MAPK13,
DAB2, LILRB4, FTL, GRINA, INSIG1, FCGRT, CTSL, NPC2, ANXA11, CTSA, TMEM51, ABCD1, IER3, SEMA6B, TJP2, GRN, SRXN1, MGAT1, FUCA1, GCH1, STAB1, SLC15A3, TGOLN2, EPOP, FTH1,
P2RY6, ASAH1, PLAUR, PLD3, IFNGR2, TMEM127, SLC2A6, NPC1, MVP, SLC7A7, TNS3, MYO1D, NFKBIE, MGAT4B, PXDC1, FPR3, PIM3, CD40, FNIP2, RNF19B, BCL3, MAPKAPK2, SLC39A7, SQOR, UAP1L1
